Ferroptosis suppressors, FerrDb: gene and evidence
Organism: Homo sapiens

PRMT9: PRMT9 suppressed ferroptosis to accelerate HCC progression in vivo [PRMT9 promotes HSPA8, HSPA8 promotes CD44, CD44 inhibits Ferroptosis; validated; PMID 37715221]
SERPINF1: PEDF protects retinal pigment epithelium from ferroptosis and ameliorates dry AMD-like pathology in a murine model [SERPINF1 promotes GPX4, GPX4 inhibits Ferroptosis, PEDF promotes FTH1, FTH1 inhibits Ferroptosis; validated; PMID 38153666] PEDF and 34‐mer peptide inhibit cardiac microvascular endothelial cell ferroptosis via Nrf2/HO‐1 signalling in myocardial ischemia‐reperfusion injury [SERPINF1 inhibits Ferroptosis; validated; PMID 39048917]
CREB: Inhibition of CREB promotes glucocorticoids action on airway inflammation in pediatric asthma by promoting ferroptosis of eosinophils [CREB inhibits Ferroptosis; validated; PMID 37422794]
TMEM147: Our results indicate that TMEM147 confers ferroptosis resistance and M2 macrophage polarization, which are primarily dependent on the upregulation of cellular cholesterol homeostasis and 27HC secretion, leading to cancer growth and metastasis [TMEM147 promotes STAT2, STAT2 promotes DHCR7, DHCR7 promotes CYP27A1, CYP27A1 promotes GPX4, GPX4 inhibits Ferroptosis; validated; PMID 37891677]
PTGER1: EP1 inhibition markedly aggravated erastin or DOX-induced cardiomyocyte ferroptosis, whereas EP1 activation exerted opposite effect [PTGER1 promotes (PKC/Nrf2), (PKC/Nrf2) inhibits Ferroptosis; validated; PMID 37531930]
STC2: In conclusion, STC2 activates PRMT5 to induce radioresistance in ESCC via promoting DDR and inhibiting ferroptosis [STC2 promotes PRMT5, PRMT5 inhibits Ferroptosis, STC2 promotes SLC7A11, SLC7A11 inhibits Ferroptosis; validated; PMID 36764215] STC2 inhibits RSL3-mediated ferroptosis [STC2 promotes mTORC1, mTORC1 inhibits Ferroptosis, STC2 promotes GPX4, GPX4 inhibits Ferroptosis; validated; PMID 38636707]
EGFR: EGFR promotes ALKBH5 nuclear retention to attenuate N6-methyladenosine and protect against ferroptosis in glioblastoma [EGFR inhibits Ferroptosis; validated; PMID 37979586] EGFR inhibition could induce the occurrence of chondrocytes ferroptosis and ECM degradation which could be reversed by the addition of Ferrostatin-1 [EGFR inhibits Ferroptosis; validated; PMID 37810027]
ALKBH5: Pharmacologic ALKBH5 inhibitors augment efficacy of EGFR and GCLM inhibitors [ALKBH5 inhibits Ferroptosis; deduced; PMID 37979586] ALKBH5 knockdown promotes ferroptosis to aggravate oxidative damage in hyperbilirubinemia [ALKBH5 inhibits ACSL4, ACSL4 promotes Ferroptosis; validated; PMID 38734267]
ANO1: ANO1 Promotes Cancer Progression and Impairs Immunotherapeutic Efficacy through Inhibiting Ferroptosis [ANO1 promotes (PI3K/Akt), (PI3K/Akt) inhibits Ferroptosis; validated; PMID 37341301]
CPT1A: In addition, the inhibition of CPT1A could induce ferroptosis in HK2 cells [CPT1A inhibits Ferroptosis; validated; PMID 37150518] The high expression of CPT1A significantly inhibits iron death and neuroinflammatory response in astrocytes [CPT1A promotes Ferroptosis; validated; PMID 39725377]
PPARGC1A: Mechanistically, we found that PGC-1α suppression inhibited the protein expression of glutathione s-transferase kappa 1 (GSTK1) via nuclear respiratory factor 1 (NRF1), thereby increasing ROS accumulation and promoting ferroptosis [PPARGC1A promotes NRF1, NRF1 promotes GSTK1, GSTK1 inhibits Ferroptosis; validated; PMID 37730054]
BTK: Inhibition of BTK and BCL-2 induced apoptosis and ferroptosis in DLBCL [BTK promotes (NRF2/HMOX1/GPX4), (NRF2/HMOX1/GPX4) inhibits Ferroptosis; validated; PMID 36693553]
BCL2: Inhibition of BTK and BCL-2 induced apoptosis and ferroptosis in DLBCL [BCL2 promotes (NRF2/HMOX1/GPX4), (NRF2/HMOX1/GPX4) inhibits Ferroptosis; validated; PMID 36693553] Overexpression Bcl-2 eased ferroptosis induced by Mo and Cd via inhibiting Mito-ROS [BCL2 inhibits Ferroptosis; validated; PMID 39719230]
WBP2: WBP2 restrains the lysosomal degradation of GPX4 to inhibit ferroptosis in cisplatin-induced acute kidney injury [WBP2 promotes GPX4, GPX4 inhibits Ferroptosis; validated; PMID 37516014]
EIF2AK3: Overall, our experimental data indicate that PERK is a negative regulator of ferroptosis and loss of PERK function sensitizes colorectal cancer cells to ferroptosis [EIF2AK3 promotes SLC7A11, SLC7A11 inhibits Ferroptosis; validated; PMID 37536085]
SDCBP2-AS1: Knockdown of SDCBP2-AS1 promoted ferroptosis of lung cancer cells [SDCBP2-AS1 inhibits miR-656-3p, miR-656-3p inhibits CRIM1, CRIM1 inhibits Ferroptosis; validated; PMID 37807311]
ACOT7: ACOT7 suppresses apoptosis and ferroptosis [ACOT7 inhibits Ferroptosis; validated; PMID 37003979]
EREG: Silencing EREG Promotes Ferroptosis in Response to CTX [EREG promotes GPX4, GPX4 inhibits Ferroptosis; validated; PMID 36899869]
TFEB: Overexpression of TFEB suppressed ferroptosis [TFEB promotes TFR1, TFR1 inhibits Ferroptosis; validated; PMID 37683766]
CAPG: CAPG inhibits apoptosis and ferroptosis, while promoting CRC cell proliferation by repressing the P53 pathway [CAPG inhibits p53, p53 promotes Ferroptosis; validated; PMID 37468079]
PINK1: PINK1 silencing significantly increased the incidence of ferroptosis, while resveratrol (Res) and/or honokiol (HKL) effectively reversed the outcome [PINK1 inhibits Ferroptosis; validated; PMID 38012584]
FGF10: FGF10 inhibits ferroptosis in LPS-induced acute lung injury [FGF10 promotes SIRT1, SIRT1 promotes NRF2, NRF2 inhibits Ferroptosis; validated; PMID 38147776] FGF10 protects against particulate matter-induced lung injury by inhibiting ferroptosis via Nrf2-dependent signaling [FGF10 promotes Nrf2, Nrf2 promotes GPX4, GPX4 inhibits Ferroptosis, FGF10 promotes SLC7A11, SLC7A11 inhibits Ferroptosis; validated; PMID 38692017]
SYVN1: SYVN1 attenuates ferroptosis and alleviates spinal cord ischemia-reperfusion injury in rats by regulating the HMGB1/NRF2/HO-1 axis [SYVN1 inhibits HMGB1, HMGB1 inhibits (NRF2/HO-1), (NRF2/HO-1) inhibits Ferroptosis; validated; PMID 37591122] The Syvn1 inhibits neuronal cell ferroptosis by activating Stat3/Gpx4 axis in rat with spinal cord injury [SYVN1 promotes Stat3, Stat3 promotes Gpx4, Gpx4 inhibits Ferroptosis; validated; PMID 38803032]
HDAC6: In conclusion, HDAC6 inhibits ferroptosis in human PDAC cells [HDAC6 promotes HSPA5, HSPA5 inhibits Ferroptosis; validated; PMID 37696842]
PGRMC1: PGRMC1 increases the possibility of TNBC development through binding to intracellular iron and suppressing ferroptosis, providing the molecular basis of combined treatment for TNBC [PGRMC1 inhibits Ferroptosis; validated; PMID 36724820]
